negative regulation of phosphoprotein phosphatase activity (GO:0032515)
Homo sapiens, miEAA, GO Annotations indirect mature

microRNAs (498):
hsa-miR-34c-5p, hsa-miR-557, hsa-miR-483-3p, hsa-miR-5010-5p, hsa-miR-4434, hsa-miR-2467-3p, hsa-miR-5703, hsa-miR-8077, hsa-let-7d-5p, hsa-miR-1911-3p, hsa-miR-934, hsa-miR-5001-5p, hsa-miR-3150b-3p, hsa-miR-181c-5p, hsa-miR-326, hsa-miR-103a-3p, hsa-miR-181d-5p, hsa-miR-4476, hsa-miR-576-5p, hsa-miR-6878-5p, hsa-miR-4474-3p, hsa-miR-4742-3p, hsa-miR-27a-3p, hsa-miR-6734-5p, hsa-miR-182-5p,
hsa-miR-6787-3p, hsa-miR-99b-3p, hsa-miR-6077, hsa-miR-30a-5p, hsa-miR-3174, hsa-miR-6756-5p, hsa-miR-6134, hsa-miR-548f-3p, hsa-miR-587, hsa-miR-29c-3p, hsa-miR-520a-3p, hsa-miR-6761-5p, hsa-miR-185-5p, hsa-miR-6864-5p, hsa-miR-652-3p, hsa-miR-425-5p, hsa-miR-4320, hsa-miR-150-5p, hsa-miR-6848-5p, hsa-miR-4306, hsa-miR-6867-5p, hsa-miR-3202, hsa-miR-6762-5p, hsa-miR-589-5p, hsa-miR-4525,
hsa-miR-4735-5p, hsa-miR-298, hsa-miR-497-5p, hsa-miR-98-5p, hsa-miR-15b-5p, hsa-miR-507, hsa-miR-3130-3p, hsa-miR-603, hsa-miR-4753-5p, hsa-miR-6730-5p, hsa-miR-93-5p, hsa-miR-3065-3p, hsa-miR-410-3p, hsa-miR-500b-3p, hsa-miR-548au-3p, hsa-miR-6506-5p, hsa-miR-3175, hsa-miR-367-3p, hsa-miR-4478, hsa-miR-4496, hsa-miR-1271-5p, hsa-miR-1250-3p, hsa-miR-190a-3p, hsa-let-7f-1-3p, hsa-miR-625-5p,
hsa-miR-4789-5p, hsa-miR-1193, hsa-miR-5706, hsa-miR-548aa, hsa-miR-8057, hsa-miR-146a-5p, hsa-miR-6804-5p, hsa-miR-3927-3p, hsa-miR-140-3p, hsa-miR-1207-3p, hsa-miR-6838-5p, hsa-miR-921, hsa-miR-4263, hsa-miR-4323, hsa-miR-520h, hsa-miR-6846-5p, hsa-miR-3941, hsa-miR-302c-3p, hsa-miR-8052, hsa-miR-485-5p, hsa-miR-4768-3p, hsa-miR-17-5p, hsa-let-7f-2-3p, hsa-miR-6873-5p, hsa-miR-3188,
hsa-miR-8485, hsa-miR-4643, hsa-miR-6768-3p, hsa-miR-1246, hsa-miR-2276-5p, hsa-miR-6861-3p, hsa-miR-539-5p, hsa-miR-543, hsa-miR-513a-3p, hsa-miR-301a-3p, hsa-miR-6069, hsa-miR-4779, hsa-miR-6766-5p, hsa-miR-4723-5p, hsa-miR-4300, hsa-miR-4764-3p, hsa-miR-1321, hsa-miR-6785-5p, hsa-miR-4693-3p, hsa-miR-24-3p, hsa-miR-490-3p, hsa-miR-130a-3p, hsa-miR-29b-1-5p, hsa-miR-6812-3p, hsa-miR-374a-5p,
hsa-miR-7151-3p, hsa-miR-3132, hsa-miR-650, hsa-miR-4261, hsa-miR-6794-5p, hsa-miR-106b-5p, hsa-miR-6825-5p, hsa-miR-151a-5p, hsa-miR-302e, hsa-miR-516b-5p, hsa-miR-7111-5p, hsa-miR-561-5p, hsa-miR-873-3p, hsa-miR-137-3p, hsa-miR-3680-3p, hsa-miR-29a-5p, hsa-miR-184, hsa-miR-520b-3p, hsa-miR-3157-5p, hsa-miR-6827-5p, hsa-miR-2467-5p, hsa-miR-3940-3p, hsa-miR-1293, hsa-miR-186-3p, hsa-miR-942-5p,
hsa-miR-8064, hsa-miR-346, hsa-miR-20b-5p, hsa-miR-5692c, hsa-miR-3184-5p, hsa-miR-4271, hsa-miR-5003-3p, hsa-miR-4430, hsa-miR-197-5p, hsa-miR-548e-3p, hsa-miR-4492, hsa-miR-3672, hsa-miR-891a-3p, hsa-miR-5692b, hsa-miR-4257, hsa-miR-181a-5p, hsa-miR-6128, hsa-miR-4533, hsa-miR-3618, hsa-miR-199a-5p, hsa-miR-3654, hsa-miR-7153-5p, hsa-miR-513c-3p, hsa-miR-6083, hsa-miR-377-3p,
hsa-miR-618, hsa-miR-375-3p, hsa-miR-142-3p, hsa-miR-3689a-3p, hsa-miR-6864-3p, hsa-miR-6778-5p, hsa-miR-574-5p, hsa-miR-433-3p, hsa-miR-4650-3p, hsa-miR-3190-5p, hsa-miR-4795-3p, hsa-miR-451b, hsa-miR-6715b-5p, hsa-miR-4463, hsa-miR-365a-5p, hsa-miR-183-5p, hsa-miR-6780a-5p, hsa-miR-6783-5p, hsa-miR-4277, hsa-miR-4747-5p, hsa-miR-4498, hsa-miR-6130, hsa-miR-4684-5p, hsa-miR-4494, hsa-miR-6830-5p,
hsa-miR-33a-5p, hsa-miR-5197-3p, hsa-miR-130b-3p, hsa-miR-20a-5p, hsa-miR-129-1-3p, hsa-miR-654-3p, hsa-miR-29a-3p, hsa-miR-33a-3p, hsa-miR-3689c, hsa-miR-6806-3p, hsa-miR-646, hsa-miR-6758-5p, hsa-let-7c-5p, hsa-miR-4446-3p, hsa-miR-6834-5p, hsa-miR-302b-3p, hsa-miR-3135b, hsa-miR-7106-5p, hsa-miR-9500, hsa-miR-3928-5p, hsa-miR-370-5p, hsa-miR-92b-3p, hsa-miR-7155-3p, hsa-miR-619-5p, hsa-miR-3192-5p,
hsa-miR-32-5p, hsa-miR-6884-5p, hsa-let-7b-3p, hsa-miR-5196-5p, hsa-miR-6805-5p, hsa-miR-4329, hsa-miR-6129, hsa-miR-181b-5p, hsa-miR-4500, hsa-miR-3176, hsa-miR-6835-3p, hsa-miR-5089-5p, hsa-miR-301b-3p, hsa-miR-6752-3p, hsa-let-7e-5p, hsa-miR-1231, hsa-miR-548ap-3p, hsa-miR-4303, hsa-miR-372-3p, hsa-miR-6090, hsa-miR-6813-5p, hsa-miR-6504-3p, hsa-miR-7150, hsa-miR-2277-3p, hsa-miR-4278,
hsa-miR-449b-3p, hsa-miR-4692, hsa-miR-205-3p, hsa-miR-642a-5p, hsa-miR-3916, hsa-miR-3922-3p, hsa-miR-548a-3p, hsa-miR-1343-5p, hsa-miR-4251, hsa-miR-5582-3p, hsa-miR-3136-3p, hsa-miR-3180-5p, hsa-miR-526b-5p, hsa-miR-6500-3p, hsa-miR-4784, hsa-miR-520g-3p, hsa-miR-103b, hsa-miR-218-5p, hsa-miR-548t-3p, hsa-miR-4269, hsa-miR-4451, hsa-miR-520d-3p, hsa-miR-552-5p, hsa-miR-627-3p, hsa-miR-149-3p,
hsa-miR-26b-5p, hsa-miR-744-5p, hsa-miR-6165, hsa-miR-1252-5p, hsa-miR-4284, hsa-miR-4438, hsa-miR-26a-1-3p, hsa-miR-4505, hsa-miR-6780b-5p, hsa-miR-6501-5p, hsa-miR-548ar-3p, hsa-miR-450b-5p, hsa-miR-6888-3p, hsa-miR-6726-5p, hsa-miR-3936, hsa-miR-616-5p, hsa-miR-5011-5p, hsa-miR-1253, hsa-miR-106a-3p, hsa-miR-5582-5p, hsa-miR-4663, hsa-miR-4782-5p, hsa-miR-454-3p, hsa-miR-6763-5p, hsa-miR-6856-5p,
hsa-miR-577, hsa-miR-6789-3p, hsa-miR-130b-5p, hsa-miR-3652, hsa-miR-329-3p, hsa-miR-6074, hsa-miR-4743-3p, hsa-miR-152-5p, hsa-miR-9-5p, hsa-miR-4675, hsa-miR-496, hsa-miR-6757-3p, hsa-miR-4483, hsa-miR-1297, hsa-miR-146b-5p, hsa-miR-520c-3p, hsa-miR-1275, hsa-miR-1226-5p, hsa-miR-676-3p, hsa-miR-580-5p, hsa-miR-34b-3p, hsa-miR-26a-5p, hsa-miR-5787, hsa-miR-151b, hsa-miR-18a-3p,
hsa-miR-5698, hsa-miR-4524a-5p, hsa-let-7i-5p, hsa-miR-409-3p, hsa-miR-3689b-3p, hsa-miR-215-3p, hsa-miR-3939, hsa-miR-423-5p, hsa-miR-449a, hsa-miR-5186, hsa-let-7b-5p, hsa-miR-29b-3p, hsa-miR-7515, hsa-miR-3120-5p, hsa-miR-889-3p, hsa-let-7a-5p, hsa-miR-362-3p, hsa-miR-10b-5p, hsa-miR-5683, hsa-miR-203a-3p, hsa-miR-373-3p, hsa-miR-6124, hsa-miR-939-5p, hsa-miR-136-5p, hsa-miR-4728-5p,
hsa-miR-3199, hsa-miR-6883-5p, hsa-miR-5003-5p, hsa-miR-3606-3p, hsa-miR-6511a-5p, hsa-miR-6870-5p, hsa-miR-7160-5p, hsa-miR-4524b-5p, hsa-miR-769-5p, hsa-miR-3173-3p, hsa-miR-6879-3p, hsa-miR-593-5p, hsa-miR-626, hsa-miR-6133, hsa-miR-195-5p, hsa-miR-6773-3p, hsa-miR-16-5p, hsa-miR-6505-5p, hsa-miR-216b-3p, hsa-miR-4644, hsa-miR-185-3p, hsa-miR-3614-5p, hsa-miR-6732-5p, hsa-miR-1185-2-3p, hsa-miR-4793-3p,
hsa-miR-4465, hsa-miR-3974, hsa-miR-4423-5p, hsa-let-7g-5p, hsa-miR-3179, hsa-miR-4652-3p, hsa-let-7a-3p, hsa-miR-6745, hsa-miR-4756-5p, hsa-miR-106a-5p, hsa-miR-4649-3p, hsa-miR-3125, hsa-miR-363-3p, hsa-miR-1827, hsa-miR-6891-5p, hsa-miR-5681a, hsa-miR-25-3p, hsa-miR-512-3p, hsa-miR-3612, hsa-miR-6892-3p, hsa-miR-6876-5p, hsa-miR-3666, hsa-miR-6886-3p, hsa-miR-541-5p, hsa-miR-3929,
hsa-miR-3925-5p, hsa-miR-4514, hsa-miR-4741, hsa-miR-1233-5p, hsa-miR-340-5p, hsa-miR-504-5p, hsa-miR-6876-3p, hsa-miR-4458, hsa-miR-424-5p, hsa-miR-6779-5p, hsa-miR-3677-5p, hsa-miR-363-5p, hsa-miR-4711-3p, hsa-miR-6881-3p, hsa-miR-1185-1-3p, hsa-miR-449b-5p, hsa-miR-4262, hsa-miR-1273h-5p, hsa-miR-96-5p, hsa-miR-938, hsa-miR-5697, hsa-miR-5591-5p, hsa-miR-920, hsa-miR-6832-5p, hsa-miR-519d-3p,
hsa-miR-762, hsa-miR-7108-5p, hsa-miR-4295, hsa-miR-1910-3p, hsa-miR-6734-3p, hsa-miR-6874-3p, hsa-miR-4665-5p, hsa-miR-6799-5p, hsa-miR-302a-3p, hsa-miR-1277-5p, hsa-miR-505-5p, hsa-miR-526b-3p, hsa-miR-503-5p, hsa-miR-520e-3p, hsa-miR-501-5p, hsa-miR-6831-5p, hsa-miR-155-5p, hsa-miR-6859-5p, hsa-miR-548c-3p, hsa-miR-302d-3p, hsa-miR-148b-5p, hsa-miR-4516, hsa-miR-224-5p, hsa-miR-34b-5p, hsa-miR-4804-5p,
hsa-miR-548az-3p, hsa-miR-504-3p, hsa-miR-1910-5p, hsa-miR-369-3p, hsa-miR-3649, hsa-miR-4716-3p, hsa-let-7f-5p, hsa-miR-6845-5p, hsa-miR-4739, hsa-miR-6127, hsa-miR-98-3p, hsa-miR-4722-5p, hsa-miR-2682-5p, hsa-miR-129-5p, hsa-miR-3150a-3p, hsa-miR-15a-5p, hsa-miR-365b-5p, hsa-miR-4282, hsa-miR-10a-5p, hsa-miR-4758-3p, hsa-miR-122-5p, hsa-miR-744-3p, hsa-miR-30b-3p, hsa-miR-26b-3p, hsa-miR-532-3p,
hsa-miR-4742-5p, hsa-miR-6821-3p, hsa-miR-383-3p, hsa-miR-7851-3p, hsa-miR-3975, hsa-miR-6085, hsa-miR-4725-3p, hsa-miR-92a-3p, hsa-miR-6760-5p, hsa-miR-875-3p, hsa-miR-877-3p, hsa-miR-138-1-3p, hsa-miR-34a-5p, hsa-miR-1299, hsa-miR-7-5p, hsa-miR-1236-5p, hsa-miR-4510, hsa-miR-651-3p, hsa-miR-374b-5p, hsa-miR-449c-5p, hsa-miR-409-5p, hsa-miR-513a-5p, hsa-miR-320a-3p
